Organism: Homo sapiens
Source: Harmonizome dataset DisGeNET Gene-Phenotype Associations
Set type: phenotype
Association: gene-phenotype associations curated from genetic association studies
Measurement: genetic association by data aggregation from genome-wide association and other genetic association studies

Genes (28):
CLDN14, WDR35, CYP11A1, AMT, EPG5, SLC26A4, CYP27B1, IGK, PDP1, ADM, IGFBP3, OTC, HSD3B2, IGF1, KCNK2, SLC12A7, SLC34A1, CPS1, SLC2A2, ETFA, CA9, SLC9A4, ETFDH, MARS1, ETFB,
SLC6A14, GPR65, NFE2L2

Set: Acidosis
Abnormal acid accumulation or depletion of base. (Human Phenotype Ontology, HP_0001941)
Link: https://www.disgenet.org/browser/0/1/0/C0001122
